Organism: Homo sapiens
Source: PathWhiz, Enrichment Map gene sets

Genes (10):
- ATP4A (ATPase H+/K+ transporting subunit alpha)
- ATP4B (ATPase H+/K+ transporting subunit beta)
- CA1 (carbonic anhydrase 1)
- CCKBR (cholecystokinin B receptor)
- CHRM3 (cholinergic receptor muscarinic 3)
- CLIC2 (CLIC family member 2)
- GAST (gastrin)
- HRH2 (histamine receptor H2)
- SST (somatostatin)
- SSTR4 (somatostatin receptor 4)

Pathway: Rabeprazole Action Pathway
Identifier: PW000319
